Organism: Homo sapiens
Source: Harmonizome dataset DepMap CRISPR Gene Dependency
Set type: cell line
Association: gene-cell line associations by sensitivity of cell line to gene knockdown
Measurement: relative cell proliferation

Genes (663):
CSTF2T, TXNIP, ABHD12, PCDHB12, SNX31, HPRT1, IRF8, KIAA1671, FLT3, SLC29A1, ENO3, TGM3, WSB1, MAML1, HAVCR1, PFKL, KIR2DL1, SPEM1, TERT, SRSF12, CLCN2, KIR3DL2, NAIF1, GFI1, CFD,
SGPL1, AFF1, HOXA10, COQ6, GALNT6, SIK3, SEC14L1, MEF2D, SFMBT2, LEFTY1, ZFP64, C10orf88, OLFML2A, PIP, HERC3, RARA, HMX3, SPI1, GIPC3, SUCLG2, TIGD5, STAT5B, CSF1R, MAS1L, PUS1,
ADCY7, SLC7A11, SIM1, KLC3, OR52N4, SYT8, MUSTN1, S100A2, PEDS1, DCSTAMP, ZDHHC17, IKZF1, B3GALNT2, FCAMR, FANCG, TMEM190, NECTIN1, SIGLEC12, SIAH1, AGPAT3, TUBB2A, B4GALT5, GRIK4, LPCAT1, KLHDC3,
ACOT7, RPRM, C19orf38, DDHD2, PRR19, ALAD, COQ10B, NCKAP1L, VXN, OR1A1, OLFM1, SIRT2, SLC5A3, CLCN3, ARHGAP45, SLC35G3, CMAS, LILRB5, ACAD10, CBARP, GNRH2, MED13L, SYNDIG1L, IZUMO2, RHOBTB2,
SIAH2, MEIS3, NTF4, RAB5B, KCNK6, PSIP1, WBP2NL, OR3A1, TMEM208, TMEM164, TBCK, ESRRG, CEP295NL, PPP6R1, KRTAP10-11, PHYHIP, THBS4, SLC11A1, SRPK1, C4orf46, FBXO7, NFATC3, TEX22, ARHGAP39, MFAP5,
PRAG1, FHIP2B, FASTKD4, EBI3, WDR81, PRSS55, POFUT2, GCLC, RDH13, C6orf136, PLA2G6, PRDM15, GPR32, MDH2, GBX1, FAR1, NARF, COL15A1, UROS, ALAS1, HOXA2, BSX, ZG16, ALDH18A1, SLC45A1,
DDX31, MTO1, LPCAT3, GSS, ACSL4, ZNF397, SLC25A33, PRODH2, HMGXB3, SEC23B, BCL11A, WDR44, PRAM1, SIRPB1, KREMEN1, UNC79, ZNF705B, NNAT, WDFY3, ATP1A3, LYPLA2, PITX1, FIGNL1, PGF, ZCCHC2,
MEF2C, UGT2A3, ZNF395, OR1K1, TMEM74B, PEX11G, TMEM87A, PBRM1, FUT3, TJP3, CXCL17, EMP2, LSP1, ANKFY1, MAP10, SMO, NGEF, TCL1B, NDUFAF5, AGFG1, APBA2, PLIN4, NKIRAS2, VSTM2L, ENC1,
EMP3, NLRX1, PPP5C, CLK3, OR1F1, MNT, DPP9, UBE2T, EIF2AK2, CDHR1, SERP2, MBD4, UNC13B, PLAC8, CABP1, KCND1, NSD1, LIPT1, HS6ST3, GHDC, NAPSA, SEC31B, SFI1, IFITM10, OR2B11,
BRD1, TNIP2, SLC14A2, SCO1, TMEM160, PCP2, KRTAP10-1, OR10H5, AKAP5, SFRP4, GRM8, HSD17B6, FOXRED1, FASTK, DENND4A, DDRGK1, EEIG2, TMPRSS12, SLC9A8, COX19, PPCDC, OR10H1, MRGPRE, OR2T8, SLC22A3,
SND1, KMT2A, LRRC8B, PCDHGA4, STAT5A, FBXL13, USP21, MICU1, MPV17, RPUSD3, SUN5, ABCC9, LEO1, PLEKHG1, PSKH2, GFRA3, AKR1C3, OR2H1, VIL1, GFUS, SUOX, DRICH1, LHX5, HIGD1B, VTCN1,
ISLR2, LIPT2, PRRT3, MYB, UBE2J2, TMEM37, ZNF225, COA4, HLA-G, FANCI, WDR89, PIH1D1, SPOCK2, PDXK, OGG1, BRIP1, FLI1, YWHAH, DND1, FANCL, MEF2A, TCTN3, ZNF80, CLEC18B, TRABD,
GOT1, PRKN, IFNA4, TTPAL, OR1G1, ZNF512, IREB2, CDK13, ACD, KLHL38, MTCH1, SKIC2, CDCA3, PTX4, ESYT2, SKIC3, NEBL, CD52, SPART, GSDME, HOXA6, DMAC1, DDX17, FAM161B, UBE2K,
ADIPOR1, ZNF155, MTERF4, FAM120C, CCDC78, SH3PXD2A, EEF1AKMT1, SOCS6, MTG1, OR10A4, AP1G1, SLC7A10, FOXN4, BASP1, MCRIP1, TICAM1, MARCHF6, LPCAT4, MARCHF1, WHR1, CTBP1, MDM4, XAF1, NDUFAF6, SYT7,
RALGAPB, LRRC75A, SNX7, PLEKHN1, TCF23, CENPO, MLLT1, IFNLR1, SIRAL2, DSTN, PADI4, CA9, EVA1C, ITPK1, MTF1, AP1B1, DDIT4, SP1, SPEG, ABCC3, PPM1G, CPLX1, IFNA14, EPHA1, ARHGAP22,
FBXO11, CTSF, C16orf54, ABHD11, OR4B1, SRA1, OR52K2, SCARA3, ZFP36L2, EIF4H, HAGHL, COQ5, CFC1, SNCB, TEX2, BCL2, SLC2A6, ARID3B, OAZ3, AKR1D1, COX14, RABEPK, DIXDC1, PDSS2, HAX1,
SLC35A2, HCCS, ZFAND5, APOC1, TFE3, CARS2, SCO2, SIAH3, CXCL2, TATDN2, HMBS, C4orf17, RAD51B, AKR1B15, GDF3, NCCRP1, LRRC57, S100A13, HCAR1, KIAA2013, ANKRD54, GOT2, CNTNAP1, MORN4, NRL,
CLIC1, TSC2, NDUFV2, SLC35A1, PDYN, FAAP100, CCND3, WFDC12, RER1, NDUFAF7, DUOXA2, CPSF7, GLTP, IFIT1B, DAXX, ACTL6B, MUC20, RAB5C, ZEB2, LRRC47, CBLN3, SUSD4, ARLN, SLC35G6, CBFB,
LCN10, TECR, PPM1D, UFSP2, FANCD2, MXRA7, FASTKD5, IMPA2, SPINK7, HBEGF, CSGALNACT1, NOSIP, DUS1L, SERPINB12, IZUMO1, IL40, PSD2, MEA1, ANKRD44, PITPNM1, TMEM40, MED23, ATP6V0E1, YJEFN3, SLC2A13,
RFWD3, DARS2, NDUFC1, PSME2, DVL2, SMARCD1, PDZD7, FOXI1, GRSF1, HEATR5B, NOA1, POMT2, AADACL4, COQ3, CSRNP1, TK1, TUBA4A, KRTAP19-8, PDLIM2, FNDC1, RHBDL1, CPOX, PHKG1, PICALM, ACAD9,
P2RX7, TRIM28, PLA2G15, KIAA0319L, FGF21, CLPS, SATB1, KRT72, GCLM, PLXNA3, KLF17, DHDH, ADCY5, RHOH, IHO1, ETV7, TRIP6, DGLUCY, CLUH, C22orf23, SURF1, PCNP, PRF1, AIPL1, HNRNPA3,
ERCC1, TFAP4, SDHA, CNOT11, ACADVL, PPP1R21, ATPAF2, XKR6, FBXW2, KPNA2, MUL1, RFPL3, VDR, ZNF580, MRM2, ZNF341, CERS2, CYP19A1, NDUFB2, ANKRD2, SNAI3, SGPP1, COQ7, DEGS1, DNAJC15,
RRM2B, ATP1B3, SUCLG1, PHF11, LRRC37A3, NDUFA1, PHETA1, YIF1B, SEMA4G, RIMS2, CLDN4, CYBRD1, ELF1, IQCE, C3orf70, NUBPL, HSPB7, CES3, AMZ1, ELOVL1, CEPT1, SLC27A1, RTN4IP1, NDUFA10, IGF2BP2,
TRPV6, CYB5B, CALCOCO1, IFNA21, AP3M2, KDSR, LCN12, ELOVL5, SCN3B, BRD9, PLEKHM2, MMGT1, COA6, PTPDC1, GSN, CITED2, ZBP1, NDUFB11, DENND1C, FCRLA, AVEN, MEN1, NDUFB5, HDC, DSE,
MRTFA, ZNF226, ARID1A, PDE12, PM20D2, UBE2G2, UNC45A, ITPKC, MRPL52, SELENOK, TRPM1, ENHO, MBNL1, TP53BP1, CYP4F22, TMEM86B, OR4C6, CELA2A, ZBED4, ZNF622, MPZL3, HYAL1, DLK2, MAP1LC3B, MR1,
PON1, NDUFV1, PET117, ATXN2L, USP17L13, TTLL11, ARHGEF5, BMF, MAPK6, CXCL6, ZBTB7A, KLHDC4, ENTPD4, CCNC, DEPDC5, MARCO, SLC68A1, PET100, CUL7, GCGR, CNEP1R1, TMEM250, ZNF385A, H2BC3, ODR4,
IGFL2, OR1D5, TNF, SLC45A3, SIRT3, BACC1, OR6C75, CTNS, XRCC4, SLC31A1, DCLRE1A, DRAP1, FAAP24

Gene list: MV411
Acute Myeloid Leukemia cell line (Cancer Dependency Map)
Link: https://depmap.org/portal/cell_line/ACH-000045
